# glycine N-methyltransferase deficiency

Organism: Drosophila melanogaster
Source: Alliance of Genome Resources disease annotations
Evidence codes: IEA electronic annotation

A hypermethioninemia characterized by autosomal recessive inheritance of persistent isolated hypermethioninemia without cystathionine beta-synthase deficiency, tyrosinemia type I, or liver disease that has material basis in homozygous or compound heterozygous mutation in the GNMT gene on chromosome 6p21.

Associated genes (1):
- Gnmt (Glycine N-methyltransferase): implicated via orthology, IEA based on GNMT (Hsa), Gnmt (Mmu)

Identifier: DOID:0111037
Synonyms: GNMT deficiency; GNMT-related condition; hypermethioninemia due to glycine N-methyltransferase deficiency; hypermethioninemia due to GNMT deficiency
Parent terms: is a hypermethioninemia
